Organism: Pseudomonas aeruginosa PAO1
Source: Gene Ontology annotations
Aspect: biological process
Evidence codes: IBA biological aspect of ancestor; IEA electronic annotation

Genes annotated directly (3):
- glmM (phosphoglucosamine mutase): involved in, IBA
- glmS (glucosamine--fructose-6-phosphate aminotransferase): involved in, IBA
- glmU (bifunctional glucosamine-1-phosphate acetyltransferase/N-acetylglucosamine-1-phosphate uridyltransferase): involved in, IEA; IBA

Shown not to apply (1):
- PA3759 (aminotransferase): involved in, IBA

GO term: UDP-N-acetylglucosamine biosynthetic process
The chemical reactions and pathways resulting in the formation of UDP-N-acetylglucosamine, a substance composed of N-acetylglucosamine, a common structural unit of oligosaccharides, in glycosidic linkage with uridine diphosphate.
Identifier: GO:0006048
Synonyms: UDP-GlcNAc biosynthesis; UDP-GlcNAc biosynthetic process; UDP-N-acetylglucosamine anabolism; UDP-N-acetylglucosamine biosynthesis; UDP-N-acetylglucosamine formation; UDP-N-acetylglucosamine synthesis
Parent terms: is a UDP-N-acetylglucosamine metabolic process; is a nucleotide-sugar biosynthetic process; is a amino sugar biosynthetic process
